negative regulation of synaptic transmission (GO:0050805)
Caenorhabditis elegans, WormEnrichr library GO Biological Process AutoRIF Predicted zscore

Set type: genes predicted for the term from their co-expression with genes already linked to it

Genes (200):
abts-3, acy-2, aex-3, amt-3, apt-9, arcp-1, arrd-17, arrd-6, avr-14, B0563.6, bug-1, C03H5.6, C34B4.3, cab-1, cah-2, cah-6, cal-4, ccb-1, cdka-1, cest-19, cha-1, che-12, che-7, cho-1, ckr-1,
ckr-2, clh-2, clip-1, cmk-1, cpna-5, daf-37, daf-5, dgk-5, DH11.5, dmsr-8, dop-1, dop-2, dop-3, dop-5, drn-1, dyn-1, egl-2, egl-21, egl-47, exp-2, F10E7.9, F19C6.3, F20D6.8, F21D12.3, F25E5.16,
F28E10.1, F32B5.7, F54C9.7, F54G2.1, F57C7.4, flp-1, flp-15, flp-9, fmil-1, frm-8, frpr-9, gar-2, gbb-1, gbb-2, glb-23, glb-24, glb-25, glc-3, glr-5, gpa-3, gpa-7, gpcp-1, gpr-158, H01G02.3, H10D18.5,
H10E21.5, ida-1, ilcr-1, inx-1, irk-1, jip-1, jnk-1, K02F2.5, K09E4.4, kcnl-1, kcnl-2, kcnl-3, kcnl-4, kin-1, kvs-1, kvs-2, kvs-3, lgc-38, lgc-39, lgc-56, lgc-57, lgc-58, lite-1, lron-5, madd-4,
marc-5, mfsd-6, mgl-3, mpz-1, nca-2, ncx-4, nep-11, nep-26, nhr-1, nlp-1, nlp-13, nlp-14, nlp-18, nlp-8, npr-16, npr-18, npr-2, npr-25, npr-29, npr-3, npr-7, nrsn-1, nrx-1, nssp-70, olrn-1,
pde-1, pde-3, pde-4, pdf-1, pdfr-1, pghm-1, pitp-1, plc-1, pll-1, prhg-1, ptl-1, qui-1, R13H7.2, rab-3, rbf-1, rga-6, rgs-6, rimb-1, sad-1, sbt-1, seb-3, ser-2, ser-7, shk-1, shl-1,
shw-1, sipa-1, snn-1, snt-3, snt-4, sol-1, srsy-2, ssr-2, sto-2, sue-1, sul-2, syd-1, T06G6.3, T12A7.2, T28D6.5, tag-180, tbc-8, tmem-132, tpa-1, trk-1, trp-2, twk-17, twk-43, tyra-3, ubc-17,
unc-1, unc-10, unc-103, unc-104, unc-13, unc-14, unc-17, unc-18, unc-2, unc-25, unc-41, unc-43, unc-58, unc-7, unc-77, unc-79, unc-80, unc-9, VM106R.1, W05H12.1, Y106G6G.2, Y54G2A.26, ZC581.9, zig-5, ZK265.7
